Organism: Gallus gallus
Source: Gene Ontology annotations
Aspect: molecular function
Evidence codes: IEA electronic annotation

Genes annotated directly (3):
- EP300 (E1A binding protein p300): enables, IEA
- ESCO2 (establishment of sister chromatid cohesion N-acetyltransferase 2): enables, IEA
- KAT2B (lysine acetyltransferase 2B): enables, IEA

GO term: L-lysine N6-acetyltransferase activity, acting on acetyl phosphate as donor
Catalysis of the reaction: acetyl phosphate + L-lysine = phosphate + N6-acetyl-L-lysine.
Identifier: GO:0004468
Synonyms: lysine acetyltransferase activity; lysine N-acetyltransferase activity, acting on acetyl phosphate as donor
Parent terms: is a L-amino-acid N-acetyltransferase activity
